Set: ERG human tf ARCHS4 coexpression
Species: Homo sapiens
Database: Enrichr library ARCHS4 TFs Coexp
Set type: genes whose expression correlates most with the named gene across public RNA-seq samples
Resource: http://amp.pharm.mssm.edu/archs4

Genes (299):
ABHD14B, ABHD17AP3, ABHD17AP4, ABHD17AP5, AC007389.1, AC009237.11, AC074141.3, AC079250.1, AC255361.1, ACP3, ACP4, ACSM3, ACSS1, ACVRL1, ADCY4, ADGRL4, AFF1, AKR1B1P2, AKR1C6P, ALG10B, ALG1L2, AMD1, ANGPT1, ANKRD28, ANKRD62P1,
ANO7, AP1G2, APLN, APOL4, AR, ARHGAP6, ARHGDIB, ARHGEF38, ARHGEF6, ARMH1, B4GALT6, BAALC, BCL6B, BCR, BKGD, BLMH, BMX, BTK, C1orf116, C3orf80, C9orf152, CALCRL, CARD8, CAT, CCDC154,
CD164, CD34, CD38, CD74, CD93, CDH5, CDK6, CERKL, CHRNA2, CICP16, CLDN8, CLEC14A, CLIC2, CLK3, CMAHP, CNOT8, COL24A1, CPXM1, CRISP3, CTD-2224J9.8, CWH43, CYTL1, DENND1B, DIPK1B, DIPK2B,
DNASE2B, DNTT, DPY19L2, DPY19L2P1, DYTN, ECSCR, EEFSEC, EFEMP1, EGFL7, EIF3E, EIF5P1, ELK3, ELK4, ELMO1, EMCN, EMID1, ETS2, ETV6, FAM117A, FAM30B, FAM30C, FAM43A, FAM86HP, FBXW7, FDPSP7,
FGD5, FKBP5, FLI1, FLT3, FLT4, FZD4, GAPT, GASK1B, GATA2, GCSAML, GLYATL1B, GNA15, GOLGA8J, GRHL2, GS1-124K5.9, GSAP, GUCY1A1, HEXD, HHEX, HHIP, HLA-DMA, HLCS, HOMER2, HOXA10, HOXA13,
HOXA5, HOXA9, HOXB13, HSD17B11, HSPG2, HTR1B, HTR3C, ICAM2, IFT70B, IGHJ2P, IGHJ3, IL12RB2, ING1, INTS6, IQGAP2, IRAK3, ITGA4, ITGA9, JCHAIN, KIT, KLK3, KLK4, LAIR1, LDHAL6EP, LGALS9,
LMO2, LPAR4, LPCAT2, LRRC26, LRRC70, LRRC75A, LRRFIP1, LUZP6, LYL1, MACROH2A1, MAML3, MAP4K2, MAPKAPK3, MAST4, MBNL1, MCAM, MCTP2, MESP1, MFNG, MIOS, MLXIP, MMRN1, MMRN2, MPL, MSRB3,
MYB, MYCT1, MYLK4, NDRG1, NDUFAF6, NFE2, NIPAL2, NKX3-1, NMI, NONOP2, NPR3, NRIP1, OR52N4, OR7E47P, ORAI3, P2RX1, PCDH12, PEAR1, PECAM1, PHKA1P1, PIKFYVE, PJVK, PKD2L1, PLXND1, PM20D2,
PMEPA1, PNPLA7, POLR1HASP, PPM1F, PRAC1, PRKG2, PROM1, PRSS21, PRSS57, PTPRB, PYCARD, RALGAPA2, RCBTB1, RGL4, RNF220, ROBO4, RP1-6P5.2, RP11-420K14.2, RP11-435I10.3, RP11-486G15.1, RP11-63K6.1, RP11-810K23.10, RP13-401N8.3, RPL3, RPL5,
RPL7P16, RPL7P51, RPS6, RUNX1, SAMD13, SCARF1, SEMG1, SEMG2, SEPTIN6, SERPINB1, SHANK3, SHE, SIM2, SLC22A16, SLC2A5, SLC45A3, SMIM3, SOCS2, SOX18, SOX7, SPDEF, SPINK2, SPON2, SSX6P, ST8SIA6,
STAG3L3, STEAP1, STEAP2, STING1, SUMO2P17, TARBP1, TDRD1, TEK, TESK2, TESMIN, TFEC, TGFBRAP1, THAP12, TIE1, TMEM220, TMEM65, TMPRSS2, TNFSF4, TOP2B, TP53INP1, TPM3P9, TPT1, TRGV9, TRGVB, TRIM49,
TRPM8, TSPAN32, TTC24, UBA7, UHRF1, UTRN, VPS51, VWF, WDFY2, XX-FW81066F1.2, YBX3, ZBED3, ZDHHC21, ZFP36L2, ZNF207, ZNF432, ZNF558, ZNF577, ZNF614, ZNF615, ZNF649, ZNF761, ZNF772, ZRANB2
